Ocular Paraneoplastic Syndromes
Rattus norvegicus, Rat Genome Database disease ontology annotations

Ocular manifestations secondary to various NEOPLASMS in which antibodies to antigens of the primary tumor cross-react with ocular antigens. This autoimmune response often leads to visual loss and other ocular dysfunctions.

Identifier: DOID:9004626
Synonyms: Bilateral Diffuse Uveal Melanocytic Proliferation, Paraneoplastic; Cancer-Associated Retinopathies; Cancer Associated Retinopathy; Melanoma-Associated Retinopathies; Melanoma Associated Retinopathy; Ocular Paraneoplastic Disease
Parent terms: is a Eye Neoplasms; is a Paraneoplastic Syndromes
Evidence codes: IDA direct assay

Genes annotated directly (1):
- Hspa8 (heat shock protein family A (Hsp70) member 8): IDA PMID:10586938
